Organism: Homo sapiens
Source: DisGeNET, curated associations
Class: Neoplastic Process

Associated genes (13):
- TNFRSF8 (TNF receptor superfamily member 8): score 0.32; CTD; 2 papers
- GATA3 (GATA binding protein 3): score 0.31; CTD; 1 papers
- NFKBIA (NFKB inhibitor alpha): score 0.31; CTD; 1 papers
- REL (REL proto-oncogene, NF-kB subunit): score 0.31; CTD; 1 papers
- CFLAR (CASP8 and FADD like apoptosis regulator): score 0.31; CTD; 1 papers
- CSF3 (colony stimulating factor 3): score 0.30; CTD; 1 papers
- GSTP1 (glutathione S-transferase pi 1): score 0.30; CTD; 1 papers
- IFNA2 (interferon alpha 2): score 0.30; CTD; 1 papers
- PTPN1 (protein tyrosine phosphatase non-receptor type 1): score 0.30; CTD; 1 papers
- PVT1 (Pvt1 oncogene): score 0.30; CTD; 1 papers
- MTHFD2 (methylenetetrahydrofolate dehydrogenase (NADP+ dependent) 2, methenyltetrahydrofolate cyclohydrolase): score 0.30; CTD; 1 papers
- UGT1A1 (UDP glucuronosyltransferase family 1 member A1): score 0.30; CTD; 1 papers
- KLHDC8B (kelch domain containing 8B): score 0.30; CTD; 0 papers

Disease: Nodular Lymphocyte Predominant Hodgkin Lymphoma
UMLS: C1334968
